Organism: Macaca mulatta
Source: Gene Ontology annotations
Aspect: biological process
Evidence codes: IEA electronic annotation

Genes annotated directly (2):
- RTEL1 (regulator of telomere elongation helicase 1): involved in, IEA
- SMARCAD1 (SWI/SNF-related, matrix-associated actin-dependent regulator of chromatin, subfamily a, containing DEAD/H box 1): involved in, IEA

Further genes annotated to more specific terms (103):
- MORF4L1 (mortality factor 4 like 1)
- MLH1 (mutL homolog 1)
- BLM (BLM RecQ like helicase)
- KMT5C (lysine methyltransferase 5C)
- ACTR2 (actin related protein 2)
- REDIC1 (regulator of DNA class I crossover intermediates 1)
- SPIDR (scaffold protein involved in DNA repair)
- LOC114678803
- UCHL3 (ubiquitin C-terminal hydrolase L3)
- FIGNL1 (fidgetin like 1)
- PARPBP (PARP1 binding protein)
- MRGBP (MRG domain binding protein)
- HDGFL2 (HDGF like 2)
- H1-5 (H1.5 linker histone, cluster member)
- H1-3 (H1.3 linker histone, cluster member)
- MORF4L2 (mortality factor 4 like 2)
- EPC2 (enhancer of polycomb homolog 2)
- CGAS (cyclic GMP-AMP synthase)
- ATM (ATM serine/threonine kinase)
- MSH3 (mutS homolog 3)
- CREBBP (CREB binding protein)
- SHLD2 (shieldin complex subunit 2)
- PAXIP1 (PAX interacting protein 1)
- TIMELESS (timeless circadian regulator)
- H1-4 (H1.4 linker histone, cluster member)
- SIRT6 (sirtuin 6)
- KMT5A (lysine methyltransferase 5A)
- BRD8 (bromodomain containing 8)
- FIRRM
- PPP4C (protein phosphatase 4 catalytic subunit)
- KAT5 (lysine acetyltransferase 5)
- POLQ (DNA polymerase theta)
- TP53BP1 (tumor protein p53 binding protein 1)
- DMAP1 (DNA methyltransferase 1 associated protein 1)
- RADX (RPA1 related single stranded DNA binding protein, X-linked)
- MEAF6 (MYST/Esa1 associated factor 6)
- TNFSF12 (TNF superfamily member 12)
- SKP2 (S-phase kinase associated protein 2)
- ACTL6A (actin like 6A)
- H1-8 (H1.8 linker histone)
- ACTB (actin beta)
- ABL1 (ABL proto-oncogene 1, non-receptor tyrosine kinase)
- PIAS4 (protein inhibitor of activated STAT 4)
- ARID2 (AT-rich interaction domain 2)
- TGFB1 (transforming growth factor beta 1)
- YEATS4 (YEATS domain containing 4)
- SETD2 (SET domain containing 2, histone lysine methyltransferase)
- H1-2 (H1.2 linker histone, cluster member)
- RAD50 (RAD50 double strand break repair protein)
- EPC1 (enhancer of polycomb homolog 1)
- TERF2IP (TERF2 interacting protein)
- FBH1 (F-box DNA helicase 1)
- SMCHD1 (structural maintenance of chromosomes flexible hinge domain containing 1)
- TERF2 (telomeric repeat binding factor 2)
- H1-0 (H1.0 linker histone)
- TRIM72 (tripartite motif containing 72)
- H1-10 (H1.10 linker histone)
- WDR48 (WD repeat domain 48)
- HELQ (helicase, POLQ like)
- PLK1 (polo like kinase 1)
- MAGEF1 (MAGE family member F1)
- H1-7 (H1.7 linker histone)
- H1-1 (H1.1 linker histone, cluster member)
- WRAP53 (WD repeat containing antisense to TP53)
- SENP3 (SUMO specific peptidase 3)
- SLC15A4 (solute carrier family 15 member 4)
- SHLD1 (shieldin complex subunit 1)
- C1QBP (complement C1q binding protein)
- TNFSF13 (TNF superfamily member 13)
- VPS72 (vacuolar protein sorting 72 homolog)
- SUPT6H (SPT6 homolog, histone chaperone and transcription elongation factor)
- RNF126 (ring finger protein 126)
- RUVBL1 (RuvB like AAA ATPase 1)
- RAD51 (RAD51 recombinase)
- MSH6 (mutS homolog 6)
- H1-6 (H1.6 linker histone, cluster member)
- RAD51AP1 (RAD51 associated protein 1)
- PARP1 (poly(ADP-ribose) polymerase 1)
- ZNF365 (zinc finger protein 365)
- HMCES (5-hydroxymethylcytosine binding, ES cell specific)
- ERCC6 (ERCC excision repair 6, chromatin remodeling factor)
- PMS2 (PMS1 homolog 2, mismatch repair system component)
- WAS (WASP actin nucleation promoting factor)
- RUVBL2 (RuvB like AAA ATPase 2)
- FANCB (FA complementation group B)
- MRNIP (MRN complex interacting protein)
- ING3 (inhibitor of growth family member 3)
- MBTD1 (mbt domain containing 1)
- PELI1 (pellino E3 ubiquitin protein ligase 1)
- MSH2 (mutS homolog 2)
- MAD2L2 (mitotic arrest deficient 2 like 2)
- RIF1 (replication timing regulatory factor 1)
- TEX15 (testis expressed 15, meiosis and synapsis associated)
- EP400 (E1A binding protein p400)
- PARP3 (poly(ADP-ribose) polymerase family member 3)
- PRMT1 (protein arginine methyltransferase 1)
- KLHL15 (kelch like family member 15)
- HELB (DNA helicase B)
- RPA2 (replication protein A2)
- TFRC (transferrin receptor)
- UBQLN4 (ubiquilin 4)
- USP51 (ubiquitin specific peptidase 51)
- KHDC3L (KH domain containing 3 like, subcortical maternal complex member)

GO term: regulation of DNA recombination
Any process that modulates the frequency, rate or extent of DNA recombination, a DNA metabolic process in which a new genotype is formed by reassortment of genes resulting in gene combinations different from those that were present in the parents.
Identifier: GO:0000018
Parent terms: is a regulation of DNA metabolic process
Regulates: regulates DNA recombination
Child terms with annotated genes: regulation of mitotic recombination (2); regulation of reciprocal meiotic recombination (2); regulation of double-strand break repair via homologous recombination (75); regulation of isotype switching (18); negative regulation of DNA recombination (42); positive regulation of DNA recombination (57); regulation of DNA recombination at telomere (2)
